# TYW5

Organism: Homo sapiens
Source: miEAA, miRTarBase mature

microRNAs (12):
hsa-miR-3144-3p, hsa-miR-505-3p, hsa-miR-4266, hsa-miR-6888-5p, hsa-miR-1179, hsa-miR-3121-5p, hsa-miR-875-5p, hsa-miR-3646, hsa-miR-4495, hsa-miR-1252-3p, hsa-miR-129-5p, hsa-miR-93-5p
